# Respiratory Distress Syndrome, Newborn

Organism: Homo sapiens
Source: Harmonizome dataset DisGeNET Gene-Disease Associations
Set type: disease
Association: gene-disease associations curated from genetic association studies
Measurement: genetic association by data aggregation from genome-wide association and other genetic association studies

Genes (160):
LAMB2, CUL7, VEGFA, IL10, CYP3A7, POLDIP2, HPGDS, SOD3, AURKA, MAPK14, UBE3B, TLR4, ALDH7A1, ACE, MMP9, CRK, NPSR1, PHF5A, ARSD, ROM1, PRPH2, PLA2G1B, TNC, RYR1, MAPK1,
AHSA1, CYP1A2, HMGB1, MTM1, IL4, PLA2G10, ITM2B, CHPT1, SFTPC, TAPBP, ELANE, TNF, HSPA1A, TLR2, HMOX1, ADCY9, SERPINC1, TTN, SFTPA1, ABCA4, SOD1, SERPINE1, DNAAF6, PCYT1B, PARPBP,
MIF, BMP7, ITGA3, FBN1, FOXA2, UCN3, RHO, SOX9, CD80, NPHS1, ATF2, RAB27A, CYGB, SLC22A4, CFAP300, ADIPOQ, ROCK1, NOS3, SERPINB1, RAMAC, SFTPA2, MEGF10, DPM2, GUCY2D, MBL2,
SFTPB, CST3, GRAP2, SOD2, TNNT2, NOS1, CA11, RNF19A, EDN1, NKX2-1, IL1B, SCNN1A, CCN2, COLQ, PLAGL1, ATM, NR3C1, PLEC, KCNJ13, PLA2G2A, PTPRC, CASP3, ROCK2, PLA2G6, CYP3A5,
ASCC1, GDNF, F3, SRGN, MYH3, GLRX, TGM2, FGFR4, CAT, GSK3B, GATA6, EPO, CPAP, BHLHE40, SNRPB, KAT6A, CTNNB1, NDST1, TTF1, SLCO6A1, VDR, IL1A, ABCA3, CNMD, TRAF7,
RUNX2, PTBP1, TGFB1, AGTR1, DNAJC21, AKT1, PTBP2, RSPH3, FGF7, AGT, GSTK1, TREM1, REN, IL6, FN1, TRIP4, RSPH1, SBDS, HSPA1B, IL18, CHRNG, BCL2, TST, RAD1, SERPINA1,
SLC27A4, CLTA, LPCAT1, CXCL8, SCGB1A1, AIMP2, SFTPD, SRP54, PRPH, ZC4H2

Link: https://www.disgenet.org/browser/0/1/0/C0035220
